familial cold autoinflammatory syndrome 4
Homo sapiens, Rat Genome Database disease ontology annotations

A familial cold autoinflammatory syndrome that is characterized by episodic high fevers, urticaria-like rash, and arthralgias starting at 2-3 months of age and often induced by cold-exposure that has material basis in autosomal dominant inheritance of heterozygous mutation in the NLRC4 gene on chromosome 2p22.

Identifier: DOID:0090065
Synonyms: FCAS4
Parent terms: is a autosomal dominant disease; is a familial cold autoinflammatory syndrome
Evidence codes: IAGP association of genotype and phenotype; ISS sequence or structural similarity

Genes annotated directly (1):
- NLRC4 (NLR family CARD domain containing 4): IAGP from ClinVar; IAGP from OMIM; IAGP from ClinVar PMID:16199547; 9 more
